Organism: Homo sapiens
Source: Harmonizome dataset Reactome Pathways 2014
Set type: pathway

Genes (70):
ARHGEF18, BAMBI, CBL, CCNC, CCNT1, CCNT2, CDK8, CDK9, CDKN2B, CGN, E2F4, E2F5, F11R, FKBP1A, FURIN, HDAC1, JUNB, MEN1, MTMR4, MYC, NCOR1, NCOR2, NEDD4L, NEDD8, PARD3,
PARD6A, PARP1, PMEPA1, PPM1A, PPP1CA, PPP1CB, PPP1CC, PPP1R15A, PRKCZ, RBL1, RHOA, RNF111, RPS27A, SERPINE1, SKI, SKIL, SMAD2, SMAD3, SMAD4, SMAD7, SMURF1, SMURF2, SP1, STRAP, STUB1,
TFDP1, TFDP2, TGFB1, TGFBR1, TGFBR2, TGIF1, TGIF2, TRIM33, UBA52, UBB, UBC, UBE2D1, UBE2D3, UBE2M, UCHL5, USP15, USP9X, WWTR1, XPO1, ZFYVE9

Gene list: TGFBR1 KD Mutants in Cancer
Link: http://www.reactome.org/PathwayBrowser/#/R-HSA-3656532
